# WAY-314524

Organism: Homo sapiens
Source: Probes & Drugs

Targets (13):
- TP53 (tumor protein p53): biochemical pActivity 4.5
- ALOX12 (arachidonate 12-lipoxygenase, 12S type): biochemical pActivity 5.1
- KDM4E (lysine demethylase 4E): biochemical pActivity 4.97
- ALDH1A1 (aldehyde dehydrogenase 1 family member A1): biochemical pActivity 4.35
- RORC (RAR related orphan receptor C): biochemical pActivity 5.42
- NPSR1 (neuropeptide S receptor 1): biochemical pActivity 5.6
- TGR: biochemical pActivity 5.55
- L3MBTL1 (L3MBTL histone methyl-lysine binding protein 1): biochemical pActivity 4.55
- FBXO3 (F-box protein 3): biochemical pActivity 5.2
- NFKB2 (nuclear factor kappa B subunit 2): biochemical pActivity 5.6
- NFKB1 (nuclear factor kappa B subunit 1): biochemical pActivity 5.6
- RELA (RELA proto-oncogene, NF-kB subunit): biochemical pActivity 5.6
- MAPT (microtubule associated protein tau): biochemical pActivity 4.9
